ORF50
Homo sapiens, LncTarD

Positively regulated targets (1):
- PAN RNA: Kaposi's sarcoma, enhencer, cell proliferation(+); PMID 32143650
